Organism: Mus musculus
Source: miEAA, NPInter mature

microRNAs (34):
mmu-miR-10a-5p, mmu-miR-10b-5p, mmu-miR-149-5p, mmu-miR-151-3p, mmu-miR-18a-5p, mmu-miR-18b-5p, mmu-miR-192-5p, mmu-miR-215-5p, mmu-miR-292a-5p, mmu-miR-29b-3p, mmu-miR-29c-3p, mmu-miR-3064-5p, mmu-miR-3085-3p, mmu-miR-324-5p, mmu-miR-325-3p, mmu-miR-326-3p, mmu-miR-33-5p, mmu-miR-330-5p, mmu-miR-338-3p, mmu-miR-339-5p, mmu-miR-346-5p, mmu-miR-351-5p, mmu-miR-370-3p, mmu-miR-412-5p, mmu-miR-539-3p,
mmu-miR-615-3p, mmu-miR-6367, mmu-miR-6394, mmu-miR-6921-5p, mmu-miR-7239-3p, mmu-miR-744-5p, mmu-miR-760-3p, mmu-miR-99a-5p, mmu-miR-99b-5p

microRNA set: Vax2os
